Transcription factor: ZNF641 (zinc finger protein 641)
Species: Homo sapiens
Database: ChEA3 tissue library, all tissues
Content: genes co-expressed with the factor in samples of this tissue

Co-expressed genes (300):
RASGRP4, SSH2, SIRPB1, MTCO2P11, SBF1P1, MNDA, TNFRSF10C, RIPOR2, MEFV, MYO1F, CEACAM3, NCF2, IL17RA, P2RY13, CCR3, EVI2B, CSF2RB, GLT1D1, TLR8, LRRC25, FPR1, SLC12A6, VNN2, TMEM154, JAML,
ARHGAP30, TLR1, NFAM1, AKNA, DOCK8, SMAP2, CD1D, NLRP1, FGR, ATG16L2, CFP, CXCR2, ADGRE3, FRAT1, THEMIS2, LILRA1, CDC42SE1, FPR2, CPPED1, MXD1, RASSF2, PLXNC1, SIRPB2, FGL2, PTPRC,
LRRK2, PSTPIP1, SORL1, DPEP2, CTSS, HCK, ARRB2, ABTB1, CLEC7A, FYB1, CXCR1, PTAFR, ITGAX, TRANK1, TLR6, IL6R, TMEM71, FMNL1, ZDHHC18, KCNE3, VSIR, WAS, NLRP12, LILRB3, SLC12A9,
ALOX5, GCA, SIGLEC5, PLCB2, ADGRE5, SPI1, TLR2, PROK2, LILRA2, ARHGAP9, C5AR1, AC018755.18, WIPF1, TXNIP, PDLIM1P4, DENND3, CYTH4, CYP4F3, MEGF9, APOBR, CR1, RNF149, AOAH, TREM1, FAM78A,
ADAM8, LYN, CD300LB, PRR25, MMP25, ARHGAP25, CTB-133G6.1, MPEG1, ADGRE1, FCGR3B, FFAR2, BTN3A1, HCLS1, NADK, FKBP4P6, CSF3R, PILRA, TLR4, PIK3CD, NCF1B, FGD3, LYST, ARHGAP45, TREML2, ADGRE2,
NIBAN1, ARAP1, APAF1, CCDC88B, XPO6, FAM157A, GMIP, PREX1, ADGRG3, IGSF6, ANKRD44, ARHGAP27, APBB1IP, AQP9, LILRA6, SIGLEC14, PSD4, SH3BP2, SMCHD1, HLA-E, STEAP4, TRAPPC14, HRH2, GPSM3, SELPLG,
CLEC12A, NAIP, SLC45A4, ABCA7, CFLAR, GRK6, NHSL2, RP11-500M8.6, NBEAL2, STK4, SIGLEC9, CYTH1, NCF1, RASSF5, MAP3K3, LCP1, FCGR3A, NLRC5, RP11-668G10.2, GPR25, APOBEC3A, BCL6, ARHGAP26, MOB3A, FCN1,
SLC11A1, ICAM3, ITM2B, HLA-B, DYSF, PLBD1, CORO1A, CHST15, R3HDM4, YPEL3, GLIPR2, ITGAM, IRAK3, CLEC4E, SELL, PTPRJ, TAGAP, HCG27, SAMHD1, PARP8, NLRC4, STAT5B, HLA-C, RNF24, RXRA,
NOD2, RESF1, CCR1, FCGR2C, OPCML, NCF4, OGFRL1, ADCY7, LILRA5, ITGAL, INKA2, CTD-3214H19.16, LSP1, AKAP13, RNF166, SPACA9, ARHGEF1, RGS14, CCDC69, CD37, GIMAP8, FGD2, STAT6, RP4-576H24.4, MCL1,
MSL1, DDX60L, PPP1R18, EVL, MX2, USP15, RGS2, FRAT2, CYRIB, PIK3R5, RASGRP2, GVINP1, C11orf21, DOCK2, TRAF3IP3, STK38, MARF1, SIGLEC10, ATM, CYB561D1, NAMPT, TECPR2, PPM1M, CYBB, DYRK1A,
PHF21A, SLC6A6, VASP, PRKCD, CTD-2207O23.3, SUMO2P19, CD53, RASSF3, C19orf38, KDM6B, NAGK, DOCK11, AC013264.1, SIRPD, PCNX1, LLNLF-173C4.2, IRF1, ADGRE4P, LITAF, CLEC4D, IL1R2, TREML4, SEC14L1, EFHD2, LAPTM5,
KDM7A, RP11-754I20.3, SLC46A2, TLR9, PLEKHM1P1, TBXAS1, TCP11L2, IL16, IKZF1, JAK3, ZBP1, PLEKHG3, WNT1, ZNF276, NCKAP1L, LCP2, TFEB, MSRB1, LILRB2, JAK1, XKR8, RP11-775J23.2, CD302, TNFRSF1B, IGF2R
